GO term: mitochondrial ribosome assembly
Species: Gallus gallus
Database: Gene Ontology annotations
Description: The aggregation, arrangement and bonding together of the mitochondrial ribosome and of its subunits.
Identifier: GO:0061668
Parent terms: is a ribosome assembly
Child terms with annotated genes: mitochondrial small ribosomal subunit assembly (6); mitochondrial large ribosomal subunit assembly (14)
Aspect: biological process
Evidence codes: IBA biological aspect of ancestor; IEA electronic annotation

Genes annotated directly (5):
- MTERF3 (mitochondrial transcription termination factor 3): involved in, IBA
- MPV17L2 (MPV17 mitochondrial inner membrane protein like 2): involved in, IEA
- RCC1L (RCC1 like): involved in, IBA
- MRPS2 (mitochondrial ribosomal protein S2): involved in, IEA
- NOA1 (nitric oxide associated 1): involved in, IEA

Further genes annotated to more specific terms (18):
MTG1, NDUFAB1, ERAL1, DHX30, NSUN4, GTPBP6, FASTKD2, METTL15, MALSU1, MRM2, GTPBP10, MTG2, DDX28, NSUN2, RBFA, MCAT, TFB1M, MRM3
